Organism: Mus musculus
Source: MSigDB 2026.2.Mm, BioCarta pathways

Members (12):
Arap1 Arf1 Arfgap1 Arfgap3 Asap1 Chmp4c Clta Cyth1 Cyth2 Cyth3 Gbf1 Gpld1

Gene list: BIOCARTA_ARAP_PATHWAY
ADP-Ribosylation Factor. ADP-ribosylation factors (ARFs) are 20-kDa guanine nucleotide-binding proteins, members of the Ras GTPase superfamily that were initially recognized and purified because of their ability to stimulate the ADP-ribosyltransferase activity of the cholera toxin A subunit. We now know that they are critical components of several different vesicular trafficking pathways in all eukaryotic cells and activators of specific phospholipase Ds (PLDs) (reviewed in Refs. 13). ARF interacts with many proteins and other molecules that regulate its state of activation or are involved in its intracellular function. Arf proteins cycle between GDP-bound, inactive and GTP-bound, active forms, and the cycling is regulated by specific GEPs and GAPs. Members of the Arf GEP family can be grouped into two major subfamilies on the basis of their sequence similarities and functional differences. The high-molecular-weight Arf GEP subfamily includes yeast Sec7, Gea1, and Gea2, and mammalian BIG1/p200, BIG2, and GBF1, which all consist of 1,400 2,000 amino acid residues. Many Arf GAPs are multidomain proteins and have been found to interact with multiple signaling molecules. For instance, ASAP1 has a PH domain, ankyrin (ANK) repeats, proline-rich and Src-homology (SH) 3 domains and has been shown to bind PI(4,5)P2, Src, and Crk. PAPa/PAG3, with a similar domain structure, binds phosphoinositides, Src, Pyk, and paxillin. The GITs bind bARK, paxillin and the Rac/Cdc42 exchange factor PIX (also known as Cool). ASAP-related proteins, ARAP1, 2 and 3 have Arf GAP, Rho GAP,Ankyrin repeat, Ras-associating (RA), and five PH domains, and therefore have the potential of integrating four signaling pathways.
